Disease: mitochondrial complex V (ATP synthase) deficiency nuclear type 1
Species: Rattus norvegicus
Database: Alliance of Genome Resources disease annotations
Description: A mitochondrial complex V (ATP synthase) deficiency that has material basis in mutation in the ATPAF2 gene on chromosome 17p11.
Identifier: DOID:0050768
Synonyms: ATPAF2-related condition; MC5DN1; mitochondrial complex V (ATP synthase) deficiency, ATPAF2 type
Parent terms: is a mitochondrial complex V (ATP synthase) deficiency
Evidence codes: IEA electronic annotation

Associated genes (1):
- Atpaf2 (ATP synthase mitochondrial F1 complex assembly factor 2): implicated via orthology, IEA based on ATP12 (Sce), ATPAF2 (Hsa)
